# positive regulation of G2/M transition of mitotic cell cycle involved in cellular response to nitrogen starvation

Organism: Candida albicans SC5314
Source: Gene Ontology annotations
Aspect: biological process
Evidence codes: IEA electronic annotation

Any positive regulation of G2/M transition of mitotic cell cycle that is involved in cellular response to nitrogen starvation.

Genes annotated directly (1):
- RIM15 (protein kinase): acts upstream of or within, IEA

Identifier: GO:1905287
Synonyms: positive regulation of mitotic entry involved in cellular response to nitrogen starvation
Parent terms: is a positive regulation of G2/M transition of mitotic cell cycle; part of cellular response to nitrogen starvation
